Organism: Drosophila melanogaster
Source: Alliance of Genome Resources disease annotations
Evidence codes: IEA electronic annotation

Associated genes (1):
- Alg14 (ALG14, UDP-N-acetylglucosaminyltransferase subunit): implicated via orthology, IEA based on ALG14 (Hsa)

Disease: congenital myasthenic syndrome 15
A congenital myasthenic syndrome characterized by onset of progressive fatigable proximal muscle weakness in childhood that has material basis in compound heterozygous mutation in the ALG14 gene on chromosome 1p21.
Identifier: DOID:0110658
Synonyms: CMS15; CMSWTA; congenital myasthenic syndrome 15 without tubular aggregates; congenital myasthenic syndrome without tubular aggregates
Parent terms: is a autosomal recessive disease; is a congenital myasthenic syndrome
